Phenotype: carbon dioxide response variant
Species: Caenorhabditis elegans
Database: WormBase phenotype annotations
Description: Animals exhibit variations in their response to carbon dioxide compared to control.
Identifier: WBPhenotype:0001764
Parent terms: is a chemical response variant
Child terms with annotated genes: carbon dioxide avoidance variant (27)

Genes whose perturbation gives this phenotype (9):
- egl-13 (HMG box domain-containing protein;Transcription factor egl-13): (allele) WBPaper00042395
- gcy-9 (Receptor-type guanylate cyclase gcy-9): (allele) WBPaper00037908
- mir-254 (pre-microRNA mir-254): (allele) WBPaper00037908
- npr-1 (Neuropeptide receptor npr-1): (allele) WBPaper00031935
- num-1 (Numb-related protein 1;PID domain-containing protein): (allele) WBPaper00053388
- sbt-1 (Neuroendocrine protein 7B2): (allele) WBPaper00053388
- T22B7.19 (ncRNA): (allele) WBPaper00042395
- tax-2 (Cyclic nucleotide-binding domain-containing protein): (allele) WBPaper00037908
- tax-4 (Cyclic nucleotide-gated channel): (allele) WBPaper00037908

Further genes annotated to more specific terms (20):
nhr-49, pdk-1, heri-1, cnb-1, daf-4, daf-11, che-10, ets-5, daf-1, egl-46, osm-3, daf-2, C05D2.11, daf-7, rgs-3, daf-19, akt-1, tax-6, F55C10.8, egl-9
